spliceosomal tri-snRNP complex assembly
Gallus gallus, Gene Ontology annotations

The formation of a tri-snRNP complex containing U4 and U6 (or U4atac and U6atac) snRNAs and U5 snRNAs and associated proteins. This includes reannealing of U4 and U6 (or U4atac and U6atac) snRNAs released from previous rounds of splicing to reform the U4/U6 snRNP (or U4atac/U6atac snRNP) as well as the subsequent association of the U5 snRNP with the U4/U6 snRNP (or U4atac/U6atac snRNP) to form a tri-snRNP that is ready to reassemble into another spliceosome complex.

Identifier: GO:0000244
Synonyms: assembly of spliceosomal tri-snRNP; spliceosomal tri-snRNP assembly
Parent terms: is a spliceosomal snRNP assembly
Aspect: biological process
Evidence codes: IBA biological aspect of ancestor; IEA electronic annotation; ISS sequence or structural similarity

Genes annotated directly (5):
- PRPF3 (pre-mRNA processing factor 3): involved in, IEA; ISS
- TSSC4 (tumor suppressing subtransferable candidate 4): involved in, IBA; IEA
- PRPF6 (pre-mRNA processing factor 6): involved in, IBA; IEA
- USP4 (ubiquitin specific peptidase 4): involved in, IBA; IEA
- A0A8V0XAG1: involved in, IBA

Genes annotated directly: involved in, IEA (4):
PRPF19 LOC112530002 PRPF4B SART3

Complexes and other annotated entities (2):
- non-coding RNA: involved in, IEA
- GGN28 snRNA: involved in, IEA
